Organism: Mus musculus
Source: miEAA, GO Annotations indirect mature

microRNAs (10):
mmu-miR-1199-5p, mmu-miR-340-5p, mmu-miR-3095-3p, mmu-miR-21a-5p, mmu-miR-3069-3p, mmu-miR-9-5p, mmu-let-7b-5p, mmu-miR-181a-5p, mmu-miR-378a-3p, mmu-miR-370-3p

microRNA set: response to follicle-stimulating hormone (GO:0032354)
